Organism: Macaca mulatta
Source: Gene Ontology annotations
Aspect: biological process
Evidence codes: IEA electronic annotation

Genes annotated directly (1):
- SULT1E1 (sulfotransferase family 1E member 1): involved in, IEA

GO term: estrogen catabolic process
The chemical reactions and pathways resulting in the breakdown of estrogens, C18 steroid hormones that can stimulate the development of female sexual characteristics. Also found in plants.
Identifier: GO:0006711
Synonyms: estrogen breakdown; estrogen catabolism; estrogen degradation; oestrogen catabolic process; oestrogen catabolism
Parent terms: is a steroid catabolic process; is a estrogen metabolic process; is a hormone catabolic process
